hsa-miR-3144-3p
Homo sapiens, Enrichr library TargetScan microRNA 2017

Set type: predicted targets of a microRNA
Resource: http://www.targetscan.org/

Genes (1548):
WNK3 SLC2A12 CCDC68 ABCA6 VAV3 PKHD1 LANCL1 TRPC1 NAP1L2 PCP4 ZFX ZNF578 PIGK FBXO11 MPI KIAA0825 SRSF10 FBXO33 MACF1 SLITRK4 UACA XIAP ARHGAP29 SLC4A7 PRRX1
MMAB ABL2 EGFR DNAJB9 DNAL1 CDCA7 MRPL19 FZD4 AKT3 MMGT1 DNAJC24 NAV1 ZNF333 GRIP1 DCAF10 RRM1 RPS27L ZRANB1 C2orf69 ZC3H12C ZFYVE16 C8orf34 TOB1 TBC1D24 UVRAG
ADK PEX19 NEK3 ZNF37A HIBCH CFAP57 KCNJ10 GPKOW CRISP1 RNF20 ATXN7L3B THAP12 CUX1 HHAT EXT2 MDM4 ZG16 PPP1R12B HNRNPA3 SIMC1 MFSD1 SLC30A8 SLC2A13 TMEM267 FGF12
FBRSL1 IPMK LYPLA1 ARID1B ENDOD1 PM20D2 RAPH1 TNRC6B RAB3B IL2RA FAXC ANKRD33B SERBP1 STAT2 LRIG1 ERCC6L2 PEX11B KIAA1210 KPNA3 REXO1L1P NR3C2 KLHL5 GNA13 NR1D2 UTP23
SATB2 GASK1A FAR1 DEPDC1B ZBTB39 VASH1 CADPS2 ACSL6 ICA1 AFDN PPP1R16B TMEM168 PRR23B ITGAV ADCY6 IL17A WDR31 ADAMTS5 ERLEC1 MAN1C1 CPLANE1 PLCXD3 SCRN1 SERF1A RPL32
SLC4A4 DTL NOM1 PATL2 ZNF814 ZNF793 IFT52 DHRS3 NOL4 THAP6 HMGCS1 NEGR1 FGD6 EPHA3 JAG1 ERP44 ZNF267 AFTPH CTDSPL2 TCAF1 WDR76 CNOT6L TLCD2 ABLIM2 SELE
KIAA1191 FGF5 CACNB4 PPARGC1B STXBP5L TANGO2 ZNF202 PCDH20 SRRD ICE2 ZNF483 PLAC4 VPS53 LRRFIP1 PI15 RTKN2 ZNF704 ERO1A ZNF493 CEP120 ALG9 ZNF124 TPM3 SORCS1 TENT5C
PHF14 TENM1 ELL2 FCRL1 RPS6KA3 SPIN4 CCT6A SOCS2 C1QL4 GABPAP1 GPR137B DMAC1 QDPR CATSPERT OR9Q1 UQCC1 PTPN14 C3orf70 CYP24A1 RAB22A HGSNAT SLC25A46 GCA TMEM245 BCLAF1
GRB10 PHF6 SAMD4A RSPO3 GPD2 EIF2S1 SP3 SHISA6 RIGI S1PR3 GPATCH2L SOX6 ADIPOQ TSC22D3 CYP51A1 OSGEPL1 WRAP73 CLEC2D PNP ZNF700 PPAN-P2RY11 ACTC1 USB1 CAPRIN1 MEX3C
AKAP19 ERRFI1 FKBP5 FHL5 SPINK5 INSL5 GPR85 RFC1 RNLS PHIP ABCC9 WASL PRSS23 METTL9 EXOC5 PLEKHF2 KIF21A POU2F1 C2orf72 ACTR8 DKK3 CBX5 ARHGAP20 SEC24D SBSPON
BDKRB2 SNX4 NPNT DCAF17 ECM2 BRPF3 PDGFD RUNX1 UCHL5 PPP2R2A SH3TC2 TYW3 BNIP3L FMO5 SEZ6L IKZF3 ZBTB8A RSU1 KPNA4 SNX18 NFAT5 SNX3 NFIA PCDH11Y CNOT7
COG6 SNX10 HS6ST3 TWSG1 ZNF33A ATP2B4 NUS1 SEMA3D MIPOL1 COXFA4L3 SPCS3 MCTS1 CTNNB1 GNAI3 NREP UBE2K USP9Y ZNF585B IFT57 BFAR RIOK3 FLRT2 WWTR1 CDCP2 ZBTB1
USP47 AKTIP CLASP2 TCF7L2 SMIM8 IRGQ SH3GLB1 FHAD1 PTCH1 DCUN1D5 FUT9 ARMC7 HNRNPH1 ZNF648 SUV39H2 FOXR2 ABCA5 SGMS2 DOCK4 STEAP3 RAB11FIP2 CD33 INSIG2 DUOX2 ABLIM3
FMO2 NRXN3 RBM14 UBN2 PPM1E ASPH HKDC1 SYPL1 MRPL45 PDK3 RBM33 KIAA1671 ZFAND1 CNGB3 MAF CLEC12A SLC2A3 ZC3H6 NEDD4L DTHD1 PSMC6 ZFP62 TDRD6 TRAK1 SAMSN1
SIRPB2 SKAP2 ACSL4 BDH2 CECR2 TRIM41 FRMPD4 STX7 TAPT1 INSM2 PNRC1 EMB ANAPC1 SLC5A7 SOX21 MYO10 CYBB NCOA2 GOLGA1 KIF1B DENND6A SLCO3A1 REST CASTOR3P GK5
AAK1 PNPT1 PDE1C HMGB3 RDX TSFM RNF114 SEPTIN2 TASOR ZNF273 LRRC7 PABIR2 FLAD1 PTEN CCT6B HOOK3 PHACTR2 DSG3 GRID1 SETDB2 ABI1 SURF1 SRPK2 ERAS LGSN
ZDHHC20 PTGS1 SNX33 EPM2AIP1 CTNNA2 SLC39A9 SLC60A1 BTAF1 ASB11 TIGIT ZSCAN20 BAALC DEUP1 ZNF624 ARHGEF10 NCAM1 TAF7L LAMP2 XKR9 ZNF853 PRKG1 SNAP29 ARID2 RGS7BP ACVR1C
ADAM2 RNF13 NRXN1 DSTYK E2F7 CFAP206 GPR26 RREB1 SLC18B1 UHMK1 PPP1R9A STAG2 ARHGEF12 APLF GABPA DIXDC1 MFF LYAR TMEM38B TRIM2 AMOTL2 KBTBD8 RUNX1T1 CASKIN1 SLC46A3
ATP2B3 TAOK1 OPRK1 SERF1B OR10W1 TPP2 ZNF805 C6orf62 ARPC5 KAT6A COPS7A ZFAND5 PEAK1 TMX1 BAZ2A MOB3B PDE10A PDE11A BBS7 BIVM PRP4K MINDY2 PEX5L FKBP4 ARAP2
FYTTD1 LUC7L ADAR OPN5 P2RY11 CYP1B1 KIAA0040 GULP1 MORN3 DPYS HCCS CRP ZNF776 DACT1 MAP3K21 PANX1 LRRC18 TRMT1L WNT5A ABCD2 RUNX3 C5orf47 GOLGA6L6 PRAMEF18 SHMT2
LOXL3 RARRES1 FGFBP3 RIMBP3 GPR65 GPR12 MYEF2 SHROOM3 ZCCHC12 MLEC SGIP1 RTL10 PDE7A CNTN2 KCNA1 ZNRF2 TMED10 ZNF557 ARHGAP32 HSPA2 FAM199X PGM2L1 ASH1L DTNA PCDH19
AICDA CAV2 SLC44A5 TTC28 PMP2 VPS36 OTULIN POLR2M FLT3 GNG2 PCDH7 ATP5MC3 DTX4 CARINH LCOR ZFYVE9 SLC1A2 ATXN1 SLC5A3 SRSF7 C19orf12 DSC1 ZNF674 DENND1B RFX7
TTC14 BTBD1 OXSR1 CCN4 MAN1A1 EFEMP1 CPEB4 SYNE1 SPC25 GEN1 TFCP2L1 FAM47E IL17RD SLC24A2 PCP4L1 PCF11 LONRF2 UBASH3B PRKAR2B RIOX2 UBR3 ADAM28 SNRNP48 TNFRSF10D EYA1
TRAT1 NXPE3 TRIM10 NSD1 METTL8 CDH9 TOX4 ANKRD34C CDCA3 PTPN12 SPIRE2 SNAP91 TMED5 MEF2C PURB MARCHF1 CIP2A PGAP1 C5orf34 CTSE ATRNL1 ANKRD45 STEAP4 CPPED1 SPTLC2
RPL36A ABCG2 IL36G SGPL1 VKORC1L1 MTCL1 UNC80 IPO9 ASB7 HIPK2 MRTFB ZNF208 CD84 VEPH1 ZNF74 CREB5 DNAJC19 GSK3B NRIP1 SELENOT TIRAP SNX1 RBMS2 DSTN STEAP2
RPAP3 NHEJ1 CSNK1G2 FASTKD2 FUT4 WNT16 MYLK3 ZNF527 EIF1AX TBCC FPGT DNM3 LIPA PI4K2B CD109 ARPP19 FRS2 DOK6 C1orf141 TOR1AIP1 NT5C2 AMER3 REEP3 GBP7 CCDC141
TEP1 VCAM1 HYCC1 EPB41 FYB2 HNRNPU KCNH1 HAUS3 HIPK3 AZIN1 SF3B3 ENTPD1 ZNF197 MLX SELENOS TMOD2 ZBTB21 SLC25A15 MANBA STK4 SUSD6 TOMM40 PEX13 TAGAP PJA1
RABGAP1L BCL2 LGALSL HEPHL1 ACOT13 CAMKMT SCN7A CD36 PCGF5 SNX5 NYAP2 ASXL1 PUS7L PCNP ARHGEF3 N4BP2L2 ZNF470 ADI1 ABI2 TPD52 KCNN3 GABRA4 ZNF626 PITPNA EN2
MYO5B ZFHX4 MYCBP STAU2 GAB1 PPEF2 BRD1 ABHD5 LRRK2 TOMM20 ZPLD1 ABHD13 PTPRR RUBCN DSC2 SPATA18 LARP1 TMEM200A DGKB IFT70A UBE2W CDC50A SYNC STAT5B KIF14
RRAGD ZBTB34 BUB1B TMEM218 PALS1 PJA2 ERCC4 NSD2 ZNF449 HYCC2 ZNF585A KLHL6 CCDC149 ZNF43 TMEM192 SLC25A30 ZNF605 MS4A3 DYNC1LI2 TRIM66 XPO4 NDUFS1 MGA IL6R CBLL1
SLC22A3 KIAA1143 PLCD4 TIGAR FAM177A1 NPTN CLDN11 IPO5 CHSY3 NUDT16 ZBTB11 CD300E IRAK3 TAF9B CFAP65 SLC5A8 CYP27B1 MAX UTP14C KCNK3 DCLK3 NEDD4 PCYOX1 GUCY1A1 AMOT
SLC31A1 SUDS3 PDCD6IP ZCCHC8 NAA50 ABHD15 UQCRB NHLRC3 TRPC5 ZFHX3 PHKG2 FGL2 GSPT1 TTC19 APOL6 POPDC1 RCOR1 INTS13 HAUS6 RORA CLCN5 TOMM40L GLYATL3 OTUD1 OSBPL1A
NIPAL1 SPATA6 EIF4G3 RNF6 CPNE3 GTF2H5 TBX3 SYT4 KCTD8 CNKSR2 EIF4A2 MTREX ZNF286A MAN1A2 USP25 RIOK2 SYT11 PRDM5 NALCN ZNF33B P3H3 SCAMP1 RAD51 SLC9D1 BLTP3A
NR4A2 CMTM8 CCDC117 LRATD1 XCL1 CSTF1 APLP2 GOLM2 SLC15A2 WIPF2 ARF6 TFEC HDAC4 TLCD4 PTGER3 JCAD ZNF117 API5 GFPT1 PTPRC PGM2 G3BP2 CTNNA1 SHISAL1 CAPZA1
PABIR3 BTBD7 IL1RAP PLEKHG7 ACAP2 KRT10-AS1 TEDDM1 ST8SIA3 MGST3 MIB1 KIAA0319 PRAMEF19 ADAM22 CDC7 NHS SALL1 EHF TMEM64 BBS4 LMO7 PRR27 FBXW10B SSR3 CCNDBP1 NFATC1
ZNF792 NLGN1 ARB2A BAAT THOC3 GPR158 NEK7 WWC1 PRKAA2 RSL1D1 KDSR SH3D19 SHISA3 RFC3 USH2A SLC25A53 TOR1AIP2 CLEC12B SP8 PAX8 UBXN2A MIA2 NR2C1 RAD23B TMEM215
DAP HEY2 RC3H1 USP35 AKAP6 GNAT2 MRPL10 ING3 MPEG1 PDE8B SAR1B RUFY3 CEP350 PCDH11X SIKE1 ENY2 LIMS1 ABI3BP PHC3 TMEM170B FAM120A HDX PNO1 FBXO30 PPFIBP1
PLEKHA2 ATP2C1 FCMR ARHGEF38 DCK MAGEB4 FAM151B RHOBTB1 NUDT21 SH3GL2 ST18 GNG4 ZNF134 STAT1 ANTXR2 RAB5A ERBB4 SRD5A3 SLC49A4 GPR88 PGK1 REEP5 MRPL47 ZCWPW2 ESYT2
PRLR GOSR2 STK17B DDX52 AGPAT5 ANKH GOLGA7 CLIC4 SMAP1 HINT3 RALGAPB ELAVL2 IRS1 CXCL12 DBT SEPTIN14 IMPACT GUF1 AGFG1 FAM217A B3GALNT2 CEBPG ZSCAN22 LIFR CEP85L
PDXK BRD3 ANK3 OTUD4 NIPAL3 FGF7 GIN1 IFRD1 ZNF641 BAG2 GLCE RCN1 FCF1 ENPP1 FFAR2 QNG1 ZNF215 ATXN1L KLK2 CSTF3 RBBP4 ASF1A POGLUT1 PNLIPRP3 GTF2H3
PALM2AKAP2 FAM204A ONECUT2 MRPL13 CLXN METTL4 SNTB2 APH1A FGF9 PARP8 PAN2 CD44 RIC3 DLC1 NT5E C18orf63 ADTRP GPC2 ETV4 LANCL2 HAPLN1 EFNB2 HTR7 TNFAIP3 RPS6KB1
CSRNP2 EIF3J BACE1 COMMD2 SHOX2 BACH2 KYAT1 OMD LYSMD1 TMEM41B FBXO47 TMEM50A SRGAP1 NALF1 GUCY2C TRIM6-TRIM34 SLITRK1 TCEANC2 NETO2 RSBN1 PCDHB2 AK4 DOT1L RUNDC3B C5orf24
LIMA1 RPL22L1 USP51 DMRT2 BMP8B NCBP1 CBLN3 EWSR1 NSMCE3 PLEKHG4B ZKSCAN8 APOOL RCBTB1 CDHR1 DDHD1 GABRA1 CNTNAP2 ATRN SRSF3 SPOPL MTF2 C5orf63 IGF1 DCTN5 EFNB1
TSPAN13 HAUS2 SH3RF1 SFXN2 PDE6A SLC12A2 SIRT3 DLGAP1 RPL27A SOX12 URM1 DDX20 CSGALNACT2 OCLN PRPS1 USP31 DBNDD2 OPHN1 EPHA7 TRAK2 OAT GPR180 PGR ANO5 ACVR1B
DSG2 POP1 GNPNAT1 CFL2 CTSC CPSF6 CIMIP2B SGO2 NCS1 ZNF106 HELZ OLA1 PAIP2B VDR INO80D SDCBP BNIP2 PDCD2 CLHC1 FGFR2 ZBTB10 FAF2 SLC7A11 HGF RALGPS1
TRAPPC13 KRIT1 CLEC10A BCL11A ZNF566 FAM180A LILRB5 SLC30A2 MTMR8 CALU N4BP2 ZDHHC3 NTRK2 SERTAD2 ACADSB RPL15 FOXF1 AFF3 EDN3 LDLRAD4 ZNF480 SRSF12 ALCAM GGA2 CGNL1
ADCYAP1 BET1 CXCL11 TNFAIP2 PPARA GATAD1 TCTA CD164 P3H2 KMT2E POLDIP2 BPY2 CRHR1 NUDT19 PRKAR1A FBXL20 PPL ENKUR SPRYD7 MTFR1 PDPK1 OIT3 ZFY PRTG GTF2A2
FLG2 RBM3 FKBP7 EIF5 DDHD2 EPS8 BPY2C ATP8B4 SEC14L2 RIMBP3C KCTD7 SLMAP SMC5 TSHZ3 THSD4 IGSF11 ARSK DNAJC18 ANAPC16 COX15 HS3ST1 USP12 DDX17 C1orf21 RBAK
ITGA4 ZYG11B LRRC4 TIAL1 SMAD4 ADAM18 KLHL32 RNF2 ACER3 TNPO1 SYNJ2 LCORL APPL1 SWT1 TPD52L3 CFI RYBP TUB GOLGA2 SAMD8 ITGB8 CDIP1 SCN2B ZNF287 CASP9
SEC22A XPNPEP3 IKZF2 LUZP2 RCAN3 RASSF8 ZNF678 JADE3 BZW1 ZNF343 TOB2 NBR1 DCDC1 CWC25 PTCHD4 NSL1 MOB1B PTGER4 ELOVL2 GCOM1 ENSA FOXO4 ZNF326 CHCHD2 KCNMA1
LMBR1 LRRC58 TAT AKAIN1 RTCA ANKRD34B LMLN MTUS1 CCSER1 CASD1 ERMP1 BTG1 TATDN2 GLIPR1L2 PELI2 ENPP5 COXFA4 SBNO1 PAFAH1B2 ATP6V1D BRWD1 MFAP3 RNF170 HIF1AN ADAM30
ATP10D PRG4 DERL2 SLITRK2 MYO5A ZNF568 MTHFSD SEMA3C RPS23 EFCAB13 ENTPD7 FAM53B CALN1 ZFP91 KIAA0753 GPALPP1 TLL2 DNAJC21 CGGBP1 UQCR11 BACH1 ARL1 HSPA5 GBP5 RNF138
IL10RA TMEM87A BPY2B ZNF709 FN1 ZNF286B SV2B ENC1 RB1 STX3 ATXN3 TC2N ATPAF1 PPP4R4 HSD11B1 MAP10 RHOQ ZNF681 BAHD1 LPAR4 PPM1A LARP4 ZNF12 FAM76A C1GALT1C1
CHML RPP30 TAB1 ZNF564 TOMM5 BLOC1S5 PLEKHB2 TLR7 E2F2 CD200R1 RABGEF1 GNB4 STYK1 LAPTM4A TMEM250 HLTF ZNF90 RNF180 UGT2A3 UBE2J1 C11orf87 KIAA0930 SLCO4C1 HIF1A KCNJ11
AKAP5 MLLT11 MTMR6 PHTF2 PNMA2 GOLGA6L1 TCF4 EDRF1 CDC73 CEP68 EIF4E3 NUFIP2 ARFGEF2 ATG2B RNF222 PAQR7 GSTM3 KLF4 LGI2 GREM2 STAMBP PACSIN1 HSF2 KLRD1 VAMP4
OLFML2A NFX1 NRAS TACC1 ALG1 NR3C1 PRKX LRPPRC PRRG4 BPNT2 SERPINB8 ST8SIA1 ZNF521 DTWD2 MGAT4A MMP16 ERAP1 TWF1 TYW5 ZNF280D KCNJ5-AS1 NDC1 NPAP1 PPP1CB SAMD12
ZNF185 SOSTDC1 KLF12 COQ9 MINAR1 RIMBP3B CHD2 ZNF365 OPRM1 OCIAD1 ZNF41 CHL1 G6PC1 ADD1 METTL16 LRRC8B LIMCH1 TMEM65 LRRC19 ZDHHC6 MATCAP2 SLC16A7 CLTC SAMD5 SH2B3
RAB12 TAF1 N4BP1 PDK4 TET2 MARCHF6 DYRK1A PARP9 ARMC5 SYNPO2 NR2E3 MYRIP EML5 ELAPOR2 DCX MAL2 PPM1D MACROD2 ITGB2 CHM STEEP1 FBXL3 FEM1C SPATA6L ZNF614
SET FANCF GPCPD1 ARHGEF9 EIF2S3 HSF5 ALG10B CDK2 ARNT PTS MASP1 FECH AMBN ANGPTL7 ZFP3 SHROOM4 DCHS2 PLEKHG1 YIPF4 RASGRP1 ERCC6 ZNF320 CCNY TFPI ARHGEF7
LEKR1 RABIF ZNF200 MEIOC LYRM7 LPP TGFB3 LAMTOR3 RNF34 SMIM15 SUPT16H LRIT3 SMU1 OXR1 SLC9A4 FUT1 SEPSECS TFAM PIEZO2 SRSF8 TENT4A SNRPA1 DNAJC16 LRRC40 GDAP2
GPATCH2 KLHL31 IYD BTBD9 TLCD5 FOXO3 METTL21A DIS3 LINC02915 IMPG2 SEC62 ADAMTS4 SHISA7 NAPEPLD ABHD2 TRIM34 TLR4 CLIC2 LIN28B NUFIP1 ATP6V0D2 MRPL35 MBL2 FZD3 KCNJ16
ASTN1 CYP2A7 NMNAT1 VXN WIPF1 TUSC3 AHNAK2 ZNF322 TMEM68 MANEA MATR3 OSBP RBM7 TXLNG EVI5 PHF20L1 SPRTN ETNK1 CCSER2 WSB1 FKTN MEAK7 ACVR2A
